# Kariminejad neurodevelopmental syndrome

Organism: Homo sapiens
Source: Alliance of Genome Resources disease annotations
Evidence codes: IAGP association of genotype and phenotype

An autosomal recessive intellectual developmental disorder characterized by global developmental delay with delayed walking by a few years, speech delay, and impaired intellectual development that has material basis in homozygous mutation in the RBSN gene on chromosome 3p25.

Associated genes (1):
- RBSN (rabenosyn, RAB effector): implicated, IAGP

Identifier: DOID:0061158
Synonyms: KAREVS; KARIMINEJAD-REVERSADE NEURODEVELOPMENTAL SYNDROME
Parent terms: is a autosomal recessive intellectual developmental disorder
